Set: LINC01100
Species: Homo sapiens
Database: Enrichr library lncHUB lncRNA Co-Expression
Set type: genes whose expression correlates most with the named gene across public RNA-seq samples
Resource: https://amp.pharm.mssm.edu/lnchub/

Genes (100):
IL12A, BAHCC1, PIK3R6, ZNF70, SCN9A, ZNF852, PLEK, RNF220, C16orf54, SPDYE21, GOLGA8M, LRRC63, HSH2D, MUC21, ADGRG5, RNF24, GOLGA8J, FTO, TSPAN32, TTC27, PRSS57, IRGM, FLT3, NPIPB8, NPIPB2,
IGSF10, C11orf21, HEATR5B, OR2G3, DMXL2, ATP8B4, CAT, OR2G2, DOCK8, ST8SIA6, GOLGA8S, TEX52, ANKRD28, CCDC62, MSI2, TXK, GOLGA8T, TEC, C3orf80, NCBP3, CCDC200, NFE2, SPNS3, TSSK4, ZNF660,
CARD8, GOLGA8R, SPDYE17, GCSAML, SPDYE8, GOLGA8O, ATG16L2, PLCB2, PRTN3, NKTR, LRRC37A2, KRABD2, TESPA1, RUNX1, ZNF445, GOLGA8Q, SPN, SPDYE9, HOXA6, RPAP2, ARL17B, TFDP2, PLPPR3, GOLGA8N, ARRDC5,
KMT2D, PGBD4, TAS2R10, ARID1B, MYB, DYTN, OGT, CDK6, GOLGA8H, CCL1, NPIPB5, FAM186B, NUTM2G, EREG, SEC31B, NPIPB9, ARL17A, FAM117A, HELB, ADGRE2, LAIR1, GOLGA8K, DIP2A, HOXB3, STXBP5
